GO term: negative regulation of calcium-independent cell-cell adhesion
Species: Sus scrofa
Database: Gene Ontology annotations
Description: Any process that stops, prevents, or reduces the frequency, rate or extent of calcium-independent cell-cell adhesion.
Identifier: GO:0051042
Synonyms: down regulation of calcium-independent cell-cell adhesion; down-regulation of calcium-independent cell-cell adhesion; downregulation of calcium-independent cell-cell adhesion
Parent terms: is a negative regulation of cell-cell adhesion; is a regulation of calcium-independent cell-cell adhesion
Regulates: negatively regulates calcium-independent cell-cell adhesion
Aspect: biological process
Evidence codes: IEA electronic annotation

Genes annotated directly (1):
- BMP2 (bone morphogenetic protein 2): involved in, IEA
